Organism: Xenopus laevis
Source: Gene Ontology annotations
Aspect: molecular function
Evidence codes: IEA electronic annotation

Genes annotated directly (1):
- dcps.L (decapping enzyme, scavenger L homeolog): enables, IEA

GO term: 5'-(N(7)-methyl 5'-triphosphoguanosine)-[mRNA] diphosphatase activity
Catalysis of the reaction: a 5'-end (N2,N2,N7-trimethyl 5'-triphosphoguanosine)-ribonucleoside in mRNA + H2O = a 5'-end diphospho-ribonucleoside in mRNA + 2 H+ + N7-methyl-GMP. Can also use (N7-methyl 5'-triphosphoguanosine)-ribonucleoside in mRNA as a substrate.
Identifier: GO:0140932
Synonyms: m(7)GpppN m(7)GMP phosphohydrolase activity; m(7)GpppX diphosphatase activity; m(7)GpppX pyrophosphatase activity
Parent terms: is a pyrophosphatase activity
